# thrombophilia due to thrombomodulin defect

Organism: Xenopus tropicalis
Source: Alliance of Genome Resources disease annotations
Evidence codes: IEA electronic annotation

A thrombophilia characterized by increased risk of developing arterial but not venous thrombosis that has material basis in mutation in the THBD gene on chromosome 20p11.21.

Associated genes (2):
- LOC100497748 (thrombomodulin): implicated via orthology, IEA based on THBD (Hsa)
- thbd (thrombomodulin): implicated via orthology, IEA based on THBD (Hsa)

Identifier: DOID:0111908
Synonyms: THBD-related bleeding disorder; THBD-related coagulopathy; THPH12; thrombomodulin-related bleeding disorder; thrombomodulin-related coagulopathy
Parent terms: is a autosomal genetic disease; is a thrombophilia
